Organism: Homo sapiens
Source: Enrichr library GO Biological Process 2026
Set type: genes annotated to a Gene Ontology biological process
Resource: http://www.geneontology.org/

Genes (13):
- NFKB1 (nuclear factor kappa B subunit 1)
- PLIN5 (perilipin 5)
- APOB (apolipoprotein B)
- PLA2G10 (phospholipase A2 group X)
- ZC3H12A (zinc finger CCCH-type containing 12A)
- LPL (lipoprotein lipase)
- C3 (complement C3)
- IKBKE (inhibitor of nuclear factor kappa B kinase subunit epsilon)
- VSTM2A (V-set and transmembrane domain containing 2A)
- LRP1 (LDL receptor related protein 1)
- PLA2G7 (phospholipase A2 group VII)
- HILPDA (hypoxia inducible lipid droplet associated)
- GPIHBP1 (glycosylphosphatidylinositol anchored high density lipoprotein binding protein 1)

Gene list: Positive Regulation of Lipid Localization (GO:1905954)
